# CCR6 chemokine receptor binding

Organism: Canis lupus familiaris
Source: Gene Ontology annotations
Aspect: molecular function
Evidence codes: IBA biological aspect of ancestor; IEA electronic annotation

Binding to a CCR6 chemokine receptor.

Genes annotated directly (4):
- A0A8I3S2K6: enables, IBA; IEA
- DEFB109B (defensin beta 109B): enables, IBA; IEA
- DEFB110 (defensin beta 110): enables, IEA; IBA
- DEFB114 (defensin beta 114): enables, IBA; IEA

Genes annotated directly: enables, IEA (5):
A0A8I3S210, DEFB1, CBD103, DEFB4A, LOC119879418

Identifier: GO:0031731
Synonyms: LARC receptor binding
Parent terms: is a CCR chemokine receptor binding
